# G50427EO

Organism: Homo sapiens
Source: Enrichr library GlyGen Glycosylated Proteins 2022
Set type: proteins carrying a glycan
Resource: https://www.glygen.org/

Genes (16):
- LAMP1 (lysosome associated membrane protein 1)
- CSN1S1 (casein alpha s1)
- LUM (lumican)
- CLU (clusterin)
- ITGB1 (integrin subunit beta 1)
- CD59 (CD59 molecule (CD59 blood group))
- PIGR (polymeric immunoglobulin receptor)
- PTK7 (protein tyrosine kinase 7 (inactive))
- LAMP2 (lysosome associated membrane protein 2)
- BTN1A1 (butyrophilin subfamily 1 member A1)
- CD276 (CD276 molecule)
- APOD (apolipoprotein D)
- UMOD (uromodulin)
- AZGP1 (alpha-2-glycoprotein 1, zinc-binding)
- SERPINA3 (serpin family A member 3)
- LPL (lipoprotein lipase)
